glycolipid binding
Pseudomonas aeruginosa PAO1, Gene Ontology annotations

Binding to a glycolipid, any compound containing one or more monosaccharide residues bound by a glycosidic linkage to a hydrophobic group such as an acylglycerol, a sphingoid, a ceramide (N-acylsphingoid) or a prenyl phosphate.

Identifier: GO:0051861
Parent terms: is a lipid binding; is a carbohydrate derivative binding
Aspect: molecular function
Evidence codes: IDA direct assay; IPI physical interaction

Genes annotated directly (2):
- PA0122 (hypothetical protein): enables, IPI with PubChem_Compound:162246 PMID:25926530
- PA1792 (UDP-2,3-diacylglucosamine hydrolase): enables, IDA PMID:27609419
